Set: hipk1
Species: Homo sapiens
Database: Harmonizome dataset GeneRIF Biological Term Annotations
Description: homeodomain interacting protein kinase 1. The protein encoded by this gene belongs to the Ser/Thr family of protein kinases and HIPK subfamily. It phosphorylates homeodomain transcription factors and may also function as a co-repressor for homeodomain transcription factors. Alternative splicing results in four transcript variants encoding four distinct isoforms. [provided by RefSeq, Jul 2008] (NCBI Entrez Gene Database, 204851)
Set type: biological term
Association: gene-biological term associations from literature-supported statements describing functions of genes
Measurement: association by literature curation

Genes (8):
HIPK2 TNF MYB SENP1 MDM2 HIPK1 MAP3K5 RASSF5
